# Huntington's Disease-Like Syndrome

Organism: Rattus norvegicus
Source: Rat Genome Database disease ontology annotations
Evidence codes: ISO sequence orthology

Genes annotated directly (1):
- Psen2 (presenilin 2): ISO from ClinVar PMID:28492532

Identifier: DOID:9007282
Synonyms: Huntington's Disease-Like Syndromes; Huntington's Disease Phenocopies; Huntington's Disease Phenocopy Syndromes; Huntington Disease-Like Syndrome; Huntington Disease-Like Syndromes
Parent terms: is a syndrome; is a Nervous System Heredodegenerative Disorders
